NuA4 histone acetyltransferase complex
Homo sapiens, Enrichr library Jensen COMPARTMENTS

Set type: proteins located in a subcellular compartment
Resource: http://compartments.jensenlab.org/

Genes (17):
- KAT5 (lysine acetyltransferase 5)
- ACTB (actin beta)
- BRD8 (bromodomain containing 8)
- EP400 (E1A binding protein p400)
- MSL3 (MSL complex subunit 3)
- MEAF6 (MYST/Esa1 associated factor 6)
- ING3 (inhibitor of growth family member 3)
- YEATS4 (YEATS domain containing 4)
- TRRAP (transformation/transcription domain associated protein)
- EPC1 (enhancer of polycomb 1)
- RUVBL2 (RuvB like AAA ATPase 2)
- MORF4L2 (mortality factor 4 like 2)
- EPC2 (enhancer of polycomb 2)
- RUVBL1 (RuvB like AAA ATPase 1)
- ACTL6A (actin like 6A)
- MRGBP (MRG domain binding protein)
- DMAP1 (DNA methyltransferase 1 associated protein 1)
